Organism: Danio rerio
Source: Alliance of Genome Resources curated wild-type expression
Aspect: zebrafish anatomy

Genes expressed here (14):
- dab1a (DAB adaptor protein 1a): (Pharyngula:Prim-15, RNA in situ) PMID:16520940
- cdh6 (cadherin 6): (Pharyngula:Prim-15, RNA in situ) PMID:18506771
- rnf41 (ring finger protein 41): (Hatching:Long-pec, RNA in situ) PMID:21596016
- bdnf (brain derived neurotrophic factor): (Pharyngula:Prim-5, RNA in situ) PMID:29322524
- klf4 (KLF transcription factor 4): (Larval:Day 4, RNA in situ) PMID:21687630; (Larval:Protruding-mouth, RNA in situ) PMID:21687630
- ntrk1 (neurotrophic tyrosine kinase, receptor, type 1): (Larval:Protruding-mouth, RNA in situ) PMID:29322524; (Pharyngula:Prim-5, RNA in situ) PMID:29322524; 1 more
- zwi (zwilling): (Larval:Day 4, RNA in situ) PMID:19126863
- ntrk2a (neurotrophic tyrosine kinase, receptor, type 2a): (Pharyngula:Prim-5, RNA in situ) PMID:29322524
- ntrk3a (neurotrophic tyrosine kinase, receptor, type 3a): (Pharyngula:Prim-5, RNA in situ) PMID:29322524
- mfn2 (mitofusin 2): (Larval:Day 4, RNA in situ) PMID:20951042
- scn8aa (sodium channel, voltage gated, type VIII, alpha subunit a): (Hatching:Long-pec, RNA in situ) PMID:11410161
- linc-ntf4/5: (Pharyngula:Prim-5, RNA in situ) PMID:29322524
- mbpa (myelin basic protein a): (Larval:Day 4, RNA in situ) PMID:27366683; (Larval:Protruding-mouth, RNA in situ) PMID:27366683
- pax2a (paired box 2a): (Pharyngula:Prim-25, RNA in situ) PMID:21943404

Further genes annotated to more specific terms (105):
- loxa (lysyl oxidase a)
- egr2b (early growth response 2b)
- olfm1b (olfactomedin 1b)
- pcdh17 (protocadherin 17)
- sh3gl2a (SH3 domain containing GRB2 like 2a, endophilin A1)
- setd5 (SET domain containing 5)
- nfasca (neurofascin homolog (chicken) a)
- celsr2 (cadherin, EGF LAG seven-pass G-type receptor 2)
- mpz (myelin protein zero)
- spry1 (sprouty homolog 1, antagonist of FGF signaling (Drosophila))
- scn1bb (sodium channel, voltage-gated, type I, beta b)
- gnrh3 (gonadotropin-releasing hormone 3)
- bgnb (biglycan b)
- rtn4a (reticulon 4a)
- cdh11 (cadherin 11, type 2, OB-cadherin (osteoblast))
- fabp7a (fatty acid binding protein 7, brain, a)
- pdlim1 (PDZ and LIM domain 1 (elfin))
- septin12 (septin 12)
- fmnl3 (formin like 3)
- cadm3 (cell adhesion molecule 3)
- prps1b (phosphoribosyl pyrophosphate synthetase 1B)
- alcama (activated leukocyte cell adhesion molecule a)
- fgfr1b (fibroblast growth factor receptor 1b)
- stmn2b (stathmin 2b)
- stau1 (staufen double-stranded RNA binding protein 1)
- xgb (x globin)
- isl1a (ISL LIM homeobox 1a)
- gabra1 (gamma-aminobutyric acid type A receptor subunit alpha1)
- cyp19a1b (cytochrome P450 family 19 subfamily A member 1b)
- abhd12 (abhydrolase domain containing 12, lysophospholipase)
- vim (vimentin)
- sox10 (SRY-box transcription factor 10)
- fmnl2a (formin like 2a)
- ptpra (protein tyrosine phosphatase receptor type A)
- rab28 (RAB28, member RAS oncogene family)
- trpm2 (transient receptor potential cation channel, subfamily M, member 2)
- pcsk1nl (proprotein convertase subtilisin/kexin type 1 inhibitor, like)
- adgrg6 (adhesion G protein-coupled receptor G6)
- fmnl1a (formin like 1a)
- adgrv1 (adhesion G protein-coupled receptor V1)
- ntn1a (netrin 1a)
- cdh4 (cadherin 4, type 1, R-cadherin (retinal))
- pitx2 (paired-like homeodomain 2)
- st8sia2 (ST8 alpha-N-acetyl-neuraminide alpha-2,8-sialyltransferase 2)
- ppp1r1b (protein phosphatase 1, regulatory (inhibitor) subunit 1B)
- celsr1b (cadherin EGF LAG seven-pass G-type receptor 1b)
- fmnl1b (formin like 1b)
- fignl1 (fidgetin like 1)
- adra2a (adrenoceptor alpha 2A)
- gpr132b (G protein-coupled receptor 132b)
- mgat5 (alpha-1,6-mannosylglycoprotein 6-beta-N-acetylglucosaminyltransferase)
- mdga2a (MAM domain containing glycosylphosphatidylinositol anchor 2a)
- septin8a (septin 8a)
- slit2 (slit homolog 2 (Drosophila))
- fmnl2b (formin like 2b)
- rtn4b (reticulon 4b)
- slc25a46 (solute carrier family 25 member 46)
- prps1a (phosphoribosyl pyrophosphate synthetase 1A)
- ncam1b (neural cell adhesion molecule 1b)
- inab (internexin neuronal intermediate filament protein, alpha b)
- anos1a (anosmin 1a)
- dact3a (dishevelled binding antagonist of beta catenin 3a)
- igf2bp1 (insulin like growth factor 2 mRNA binding protein 1)
- cd59a (CD59 molecule (CD59 blood group) a)
- ncam1a (neural cell adhesion molecule 1a)
- septin8b (septin 8b)
- pdlim4 (PDZ and LIM domain 4)
- gfap (glial fibrillary acidic protein)
- mdka (midkine a)
- cadm2a (cell adhesion molecule 2a)
- pcdh19 (protocadherin 19)
- urp1 (urotensin-related peptide 1)
- cldnk (claudin k)
- wdr81 (WD repeat domain 81)
- sst1.1 (somatostatin 1, tandem duplicate 1)
- wwox (WW domain containing oxidoreductase)
- pkd2l1 (polycystic kidney disease 2-like 1)
- phox2bb (paired like homeobox 2Bb)
- guca1c (guanylate cyclase activator 1C)
- zfhx3b (zinc finger homeobox 3b)
- kcnn1b (potassium calcium-activated channel subfamily N member 1b)
- foxa2 (forkhead box A2)
- cited2 (Cbp/p300 interacting transactivator with ED-rich tail 2)
- pou3f1 (POU class 3 homeobox 1)
- plp1b (proteolipid protein 1b)
- septin10 (septin 10)
- mir219.1
- drgx (dorsal root ganglia homeobox)
- tac1 (tachykinin precursor 1)
- opa3 (outer mitochondrial membrane lipid metabolism regulator OPA3)
- gap43 (growth associated protein 43)
- gars1 (glycyl-tRNA synthetase 1)
- mmp2 (matrix metallopeptidase 2)
- crabp2a (cellular retinoic acid binding protein 2, a)
- tubb5 (tubulin, beta 5)
- npy (neuropeptide Y)
- nrf1 (nuclear respiratory factor 1)
- atp6v1b2a (ATPase H+ transporting V1 subunit B2a)
- plp1a (proteolipid protein 1a)
- cdh2 (cadherin 2, type 1, N-cadherin (neuronal))
- cntn1a (contactin 1a)
- socs4 (suppressor of cytokine signaling 4)
- cntnap1 (contactin associated protein 1)
- rxfp1 (relaxin family peptide receptor 1)
- calca (calcitonin related polypeptide alpha)

Structure: cranial nerve
Twelve pairs of cranial nerves exit/enter the cranium through openings in the skull. The nerves contain efferent axons with motor and glandular functions, as well as afferent axons from cranial ganglia with sensory functions. The nerves are numbered in a rostral to caudal sequence, with the exception of the lateral line nerves.
Identifier: ZFA:0000641
Synonyms: cranial nerves
Parent terms: is a nerve
Child terms with annotated genes: posterior lateral line nerve (10); cranial nerve VIII (6); cranial nerve I (2); cranial nerve VI (2); cranial nerve III (3); anterior lateral line nerve (7); cranial nerve II (65); cranial nerve X (11); cranial nerve IV (3); cranial nerve VII (11); cranial nerve IX (7); cranial nerve V (7); terminal nerve (5); cranial nerve root (7)
